PMC7346338-12885 2020 7061 MOESM1 ESM.docx-1-CSK CSK
Homo sapiens, Enrichr library Rummagene kinases

Study: PMC7346338
Set type: gene sets mined from supplementary tables of open-access papers
Resource: https://rummagene.com/

Genes (42):
DAXX, CYP2C18, FAM135B, DDR2, EGFR, ESR1, CSNK1A1, DDR1, CTNNA1, ETV6, ETV4, CUL3, DNMT3A, EZH2, EGF, CYP2C19, CTCF, FANCA, EPHA5, ERRFI1, DICER1, TENT5C, EPHA3, EP300, EPHB1,
ERCC1, CYP2D6, EPHA7, DPYD, ERG, CXCR4, ERBB2, ERBB3, CYLD, ERBB4, CYP2D7, ETV5, EPHA2, DOT1L, CYP2C9, ETV1, CTNNB1
